Organism: Mus musculus
Source: miEAA, miRWalk GO mature

microRNAs (31):
mmu-let-7b-5p, mmu-miR-124-3p, mmu-mir-132, mmu-miR-132-3p, mmu-miR-136-5p, mmu-miR-149-5p, mmu-miR-15a-5p, mmu-miR-17-5p, mmu-miR-181a-5p, mmu-miR-190a-5p, mmu-miR-19b-3p, mmu-miR-200a-3p, mmu-miR-223-3p, mmu-miR-24-3p, mmu-miR-26a-5p, mmu-miR-297a-5p, mmu-miR-29a-3p, mmu-miR-29b-3p, mmu-miR-29c-3p, mmu-miR-301b-3p, mmu-miR-30e-5p, mmu-miR-324-3p, mmu-miR-340-5p, mmu-miR-34b-5p, mmu-miR-362-5p,
mmu-miR-425-5p, mmu-miR-451a, mmu-miR-541-5p, mmu-miR-758-3p, mmu-miR-7b-5p, mmu-miR-9-5p

microRNA set: GO0007268 synaptic transmission
